# Harel-Tora neurodevelopmental syndrome

Organism: Xenopus laevis
Source: Alliance of Genome Resources disease annotations
Evidence codes: IEA electronic annotation

An autosomal dominant intellectual developmental disorder characterized by global developmental delay, hypotonia, delayed walking, variably impaired intellectual development with speech delay, and dysmorphic facial features that has material basis in heterozygous mutation in the ATXN7L3 gene on chromosome 17q21.

Associated genes (2):
- atxn7l3.S (ataxin 7-like 3 S homeolog): implicated via orthology, IEA based on ATXN7L3 (Hsa)
- atxn7l3.L (ataxin 7-like 3 L homeolog): implicated via orthology, IEA based on ATXN7L3 (Hsa)

Identifier: DOID:0070711
Parent terms: is a autosomal dominant intellectual developmental disorder
